Organism: Mus musculus
Source: miEAA, miRTarBase mature

microRNAs (6):
- mmu-miR-181a-5p
- mmu-miR-19b-3p
- mmu-miR-301b-3p
- mmu-miR-34b-5p
- mmu-miR-362-5p
- mmu-miR-9-5p

microRNA set: Aldh3a2
